Disease: psychotic disorder
Species: Danio rerio
Database: Alliance of Genome Resources disease annotations
Description: A cognitive disorder that involves abnormal thinking and perceptions resulting in a disconnection with reality.
Identifier: DOID:2468
Synonyms: brief reactive psychoses; brief reactive psychosis; psychoses; psychosis; psychotic disorders
Parent terms: is a cognitive disorder; is a Schizophrenia Spectrum and Other Psychotic Disorders
Child terms with annotated genes: X-linked intellectual disability-psychosis-macroorchidism syndrome (1); schizoaffective disorder (2); schizophrenia (278); substance-induced psychosis (100)
Further genes annotated only to more specific terms: 352
Evidence codes: IEA electronic annotation

Associated genes (6):
- col21a1 (collagen, type XXI, alpha 1): implicated via orthology, IEA based on COL21A1 (Hsa)
- disc1 (DISC1 scaffold protein): implicated via orthology, IEA based on DISC1 (Hsa)
- gdi1 (GDP dissociation inhibitor 1): implicated via orthology, IEA based on GDI1 (Hsa)
- mt2 (metallothionein 2): marker via orthology, IEA based on MT2A (Hsa)
- nrg1 (neuregulin 1): implicated via orthology, IEA based on NRG1 (Hsa)
- tph2 (tryptophan hydroxylase 2 (tryptophan 5-monooxygenase)): implicated via orthology, IEA based on TPH2 (Hsa)
